mitochondrial respiratory chain complex III assembly
Schizosaccharomyces pombe, Gene Ontology annotations

The aggregation, arrangement and bonding together of a set of components to form the cytochrome bc(1) complex (also known as ubiquinol-cytochrome c reductase), in the mitochondrial inner membrane.

Identifier: GO:0034551
Synonyms: mitochondrial cytochrome bc(1) complex assembly
Parent terms: is a respiratory chain complex III assembly; is a mitochondrial respiratory chain complex assembly
Aspect: biological process
Evidence codes: IBA biological aspect of ancestor; IEA electronic annotation; IMP mutant phenotype; ISO sequence orthology

Genes annotated directly (5):
- bcs1 (iron-sulfur protein assembly ATPase): involved in, IBA; IEA
- cbp3 (ubiquinol cytochrome-c reductase assembly protein Cbp3): involved in, IMP PMID:22349564; IBA
- cbp4 (protein Cbp4): involved in, ISO
- cbp6 (respiratory chain complex assembly protein Cbp6): involved in, IMP PMID:22349564; IBA
- mzm1 (chaperone protein Mzm1): involved in, IEA; IBA

Shown not to apply (1):
- mss51 (splicing suppressor Mss51): involved in, IMP PMID:22349564
